Disease: Congenital Abnormalities
Species: Mus musculus
Database: Rat Genome Database disease ontology annotations
Description: Malformations of organs or body parts during development in utero.
Identifier: DOID:9005835
Synonyms: Birth Defect; Birth Defects; Congenital Abnormality; Congenital Defect; Congenital Defects; Deformities
Parent terms: is a Congenital, Hereditary, and Neonatal Diseases and Abnormalities
Child terms with annotated genes: Zaki syndrome (1); chromosomal disease (378); Mayer-Rokitansky-Kuster-Hauser syndrome (8); congenital diaphragmatic hernia (94); thyroid malformation (5); Aicardi syndrome (1); NEURODEVELOPMENTAL DISORDER WITH HYPOTONIA AND VARIABLE INTELLECTUAL AND BEHAVIORAL ABNORMALITIES (3); Amastia (3); Congenital Microtia (63); Urogenital Abnormalities (534); Digestive System Abnormalities (284); Skin Abnormalities (415); Caudal Duplication Anomaly (1); Lymphatic Abnormalities (36); Cardiovascular Abnormalities (1105); Abnormalities, Severe Teratoid (16); Congenital Aural Atresia (2); Musculoskeletal Abnormalities (1939); AICAR Transformylase Inosine Monophosphate Cyclohydrolase Deficiency (1); Mondini Dysplasia (1); Nervous System Malformations (1487); Stomatognathic System Abnormalities (644); Renal and Mullerian Duct Hypoplasia (38); Multiple Abnormalities (1263); Abnormalities, Drug-Induced (5); Respiratory System Abnormalities (61); Eye Abnormalities (374); Laryngeal Cleft (10)
Further genes annotated only to more specific terms: 3566
Evidence codes: IMP mutant phenotype; ISO sequence orthology

Genes annotated directly (18):
- Dll3 (delta like canonical Notch ligand 3): ISO from CTD PMID:17849441
- Mmaa (methylmalonic aciduria (cobalamin deficiency) type A): ISO PMID:15523652
- Gstt1 (glutathione S-transferase, theta 1): susceptibility, ISO PMID:23873097
- Notch1 (notch 1): ISO from CTD PMID:17849441
- Fmr1 (fragile X messenger ribonucleoprotein 1): ISO from CTD PMID:20425835
- Rdh5 (retinol dehydrogenase 5): ISO PMID:10617778
- Rab27a (RAB27A, member RAS oncogene family): ISO PMID:12058346
- Slc31a1 (solute carrier family 31, member 1): ISO from CTD PMID:11391004
- Grk2 (G protein-coupled receptor kinase 2): ISO from CTD PMID:17008600
- Txn1 (thioredoxin 1): ISO from CTD PMID:31310794
- Klf4 (Kruppel-like transcription factor 4 (gut)): ISO from CTD PMID:20439457
- Slc22a12 (solute carrier family 22 (organic anion/cation transporter), member 12): ISO PMID:12024214; ISO PMID:15634722
- Folr1 (folate receptor alpha): ISO from CTD PMID:20235221
- Eya1 (EYA transcriptional coactivator and phosphatase 1): ISO from CTD PMID:10471511
- Gstm1 (glutathione S-transferase, mu 1): susceptibility, ISO PMID:22570144
- Col8a1 (collagen, type VIII, alpha 1): ISO from CTD PMID:19035365
- Sall1 (spalt like transcription factor 1): ISO from CTD PMID:20127799
- Six1 (sine oculis-related homeobox 1): IMP PMID:12834866; ISO from CTD PMID:12834866

Shown not to apply (1):
- Myo5a (myosin VA): no association, ISO PMID:12058346
